Organism: Mus musculus
Source: miEAA, GO Annotations indirect mature

microRNAs (16):
mmu-miR-122-5p mmu-miR-15a-5p mmu-miR-15b-5p mmu-miR-16-5p mmu-miR-1907 mmu-miR-195a-5p mmu-miR-26a-5p mmu-miR-29a-3p mmu-miR-29b-3p mmu-miR-29c-3p mmu-miR-3102-3p mmu-miR-322-5p mmu-miR-34b-5p mmu-miR-497a-5p mmu-miR-503-5p mmu-miR-9-5p

microRNA set: regulation of cholesterol biosynthetic process (GO:0045540)
